GO term: positive regulation of intrinsic apoptotic signaling pathway in response to DNA damage
Species: Macaca mulatta
Database: Gene Ontology annotations
Description: Any process that activates or increases the frequency, rate or extent of intrinsic apoptotic signaling pathway in response to DNA damage.
Identifier: GO:1902231
Synonyms: up regulation of intrinsic apoptotic signaling pathway in response to DNA damage; up-regulation of intrinsic apoptotic signaling pathway in response to DNA damage; upregulation of intrinsic apoptotic signaling pathway in response to DNA damage
Parent terms: is a regulation of intrinsic apoptotic signaling pathway in response to DNA damage; is a positive regulation of intrinsic apoptotic signaling pathway
Regulates: positively regulates intrinsic apoptotic signaling pathway in response to DNA damage
Child terms with annotated genes: positive regulation of intrinsic apoptotic signaling pathway in response to DNA damage by p53 class mediator (1)
Aspect: biological process
Evidence codes: IEA electronic annotation

Genes annotated directly (2):
- RPS3 (ribosomal protein S3): involved in, IEA
- NACC2 (NACC family member 2): involved in, IEA

Further genes annotated to more specific terms (1):
RPL26
